GO term: integrin alpha11-beta1 complex
Species: Bos taurus
Database: Gene Ontology annotations
Description: An integrin complex that comprises one alpha11 subunit and one beta1 subunit.
Identifier: GO:0034681
Synonyms: alpha11-beta1 integrin complex
Parent terms: is a integrin complex
Aspect: cellular component
Evidence codes: IBA biological aspect of ancestor; IEA electronic annotation

Genes annotated directly (1):
- ITGA11 (integrin subunit alpha 11): part of, IBA; IEA
